pyrimidine nucleoside metabolic process
Homo sapiens, miEAA, miRPathDB GO Biological process mature

microRNAs (1):
hsa-miR-3675-5p
